# mitotic cohesin complex

Organism: Drosophila melanogaster
Source: Gene Ontology annotations
Aspect: cellular component
Evidence codes: IBA biological aspect of ancestor; ISS sequence or structural similarity

A cohesin complex that mediates sister chromatid cohesion during mitosis; has a subunit composition distinct from that of the meiotic cohesin complex.

Genes annotated directly (2):
- SA1 (Stromalin 1): part of, ISS
- SMC3 (Structural maintenance of chromosomes 3): part of, IBA

Identifier: GO:0030892
Parent terms: is a cohesin complex
